Transcription factor: GRHL1 (grainyhead like transcription factor 1)
Species: Homo sapiens
Database: ChEA3 tissue library, lymphatic
Content: genes co-expressed with the factor in samples of this tissue

Co-expressed genes (299):
FZD5 ACE2 AC008132.14 PRLR GPR15LG HOXA13 ELF5 UPK1B SLC39A2 HAVCR1 FREM2 FAHD2P1 CTC-339O9.2 PTPRR RP11-601H16.1 KRT20 CTD-2269E23.3 DHRS2 CRH AC091492.2 GUCA2A AL022344.2 RPL7L1P2 NEBL CYCSP6
S100G PCDH10 RP11-84C10.1 SOX14 MAGEA5P TDRD1 TOX3 PLA2G2F AP000705.6 RP11-138C24.2 CST6 ADGRF4 CHIAP3 PSORS1C2 CYP2J2 SACK1B RP11-42L13.3 ANGPT4 RP11-100E13.3 RP11-536C10.26 PSCA RP3-377O6.2 VGLL1 ASIC5 FERMT1
HYAL6P NIPAL1 DLGAP1 SCNN1G SP6 RP11-30B1.1 CYP4Z2P MBNL3 HMGCS2 ZNF619P1 ZNF486 RP11-643A5.1 RP11-959I15.1 ACOX1 MYCL FXYD3 RP11-557C9.1 ATG3P1 TRIM33 SKP2 CTD-2299E8.1 SOWAHB ACER2 CHCHD3P2 AMOT
NIPA2P2 IGFBP3 PADI3 GRHL3 BMP3 RP11-56H7.2 VSIG2 RP11-42L13.2 CTC-559E9.13 GFPT1 UPK3A DENND4C NBPF22P ADAM10 CEACAMP5 RP11-143H17.1 RPL31P20 RP11-184J23.2 ISM2 PLEKHG6 NF1P11 NOP56P2 NECTIN4 PPARG FAM8A4P
SLC11A2 SPINT1 RP4-591B8.3 C7orf33 RP11-472F14.4 CTD-2138O14.1 CFAP47 MAGEA8 MTND1P21 TMEM229A NFYAP1 NPPB SLC52A3 BNIP3P24 RP11-98E6.1 SLC30A2 LRRC19 AC024067.1 PTPRM PKHD1 NET1 TUFT1 RP11-288C17.3 PPM1H SLC38A4
HCAR1 CCNYL2 RP11-288C17.1 DNMT3B FSCB TMEM45B CTD-2542C24.14 FMO9P CDCA4P4 RP5-862P8.2 CTB-167G5.6 BICDL2 CIMAP3 CDH1 NF1P4 ATP12A TOMM34 RP11-1217F2.22 TRHDE SLC7A15P ERBB3 EVPL CERS3 DNAJC3 DPRX
CGN SEPTIN8 POTEF RP11-108N13.1 AXDND1 HSPD1P6 KCNK5 RP13-157F18.2 HMGB1P16 IGSF3 OR7E4P ELF3 PLS1 SLC5A3 CD24 CDS1 NPY4R2 OLR1 RPL7P29 CD46 RPS20P23 RP5-1173P7.1 FAT1 PEX13 SPAM1
PGCKA1 AC000041.8 RP11-614F17.1 ACKR2 BNIP3P16 RP11-407N17.3 TFRC UGGT2 PTPN20CP ATP7B PTPN21 HSD3B1 MAN1A2 PITX2 PKD1L1 SYTL5 R3HDM2P1 ZNF91 AMMECR1LP1 MORF4L1P7 C1QTNF3 GLDC MRPL57P1 FLRT3 ITGB6
SYT16 GABRE AC009310.1 RP1-206D15.5 SOWAHC RP11-611O2.6 MIA2 NDUFS5P1 NHLH2 LSP1P3 TMEM97 CLDN4 HSPE1P11 TUBA5P FAM3B QSER1 ZNF732 EDA2R GPAM MKRN5P TBX3 AC005229.5 MSX2 PPP1R3C CTD-2533G20.1
NHERF4 OR7E62P PRSS22 MAP7 LRATD1 TBL1XR1 UPK3B GPR78 RP4-789D17.4 BNIP3P39 RPL5P16 UNC13C RP11-22C11.1 LIPG GATM AC104451.2 GAREM1 MINDY2 ARF1P3 CTD-2046J7.1 RP11-777B9.5 ANO6 AP001425.14 TASOR2 ENTPD5
VGLL3 MED15P1 PM20D1 SMARCA1 CHIA KRT80 RP11-255H23.5 GPLD1 NECTIN1 SLC23A2 STS MDM2 SPTSSB RP11-575G13.2 MDFI FNDC3B MTND4P4 SUMO2P2 CPAMD8 EPCAM RBBP8NL ZNF682 NF1 RP11-384L8.2 ARID3A
IDH1 NUDT19P5 CAB39L EGLN3 MIX23P3 BSNDP1 SCIN F11R VEGFA CMTM4 GUSBP12 STAU1 NDUFS5P4 OR7E91P HSPA8P19 UQCRHP2 RPL7P39 RDX TNNC1 DUOXA1 PLEKHA5 THBS2 ARSDP1 MNS1
